Organism: Homo sapiens
Source: ChEA3 tissue library, brain
Content: genes co-expressed with the factor in samples of this tissue

Co-expressed genes (300):
HMGB3P19 RP11-963H4.2 RP11-763B22.11 SLC25A15P5 DBH PDSS1P1 ACTR3P2 RP13-585F24.1 RP11-697E2.12 FARSBP1 SPTLC1P1 AC004987.10 RPL18AP8 MYL12BP3 BTBD17 MTND1P22 L34079.2 SPTLC1P4 CILP2 RP11-452G18.1 RP11-10F11.2 CKS1BP7 RP13-140E4.1 NEUROD4 HOXB7
LIN28B RPL37AP1 CCNYL3 ADAMTS17 LAIR2 OSTCP6 DOCK8-AS1 POU3F1 CTD-2060C23.1 OR5AK4P RPL19P11 RP11-680H20.1 RP11-220H4.6 RPRML RPL23AP61 RPSAP75 H1-9P ZNF703 RP11-126F18.2 ILF2P1 KLHL17 CCDC69 H2AJ HAND1 CTC-360J11.4
ACSF2 DRICH1 IGF2 RPS3AP4 TMEM191B MTMR12 RP11-174F8.1 AKAP4 PARP4P2 DRAXIN PRDM13 TFAP2A KCNE2 PHF21B AC091633.2 RP11-341D18.6 MTHFR TSEN34 SLC10A5 ZNRD2 AC079922.2 CTA-313A17.2 RP11-330L19.1 HOXC6 RP11-1415C14.4
RHOXF1P2 SLC24A1 ADAMTS7 CLDN6 DSP CTC-398G3.1 TEX19 OR7E38P NRBF2P3 LRCH2 WFIKKN1 EIF4HP1 CHST13 DSC2 H2AZP4 VAV2 RPL22P22 CTB-60B18.23 RP11-529H20.3 RP1-4G17.5 ELFN1 RPL27AP5 JUP SNAI1 HVCN1
RPL27AP8 AC010522.1 SLC7A2 FAM86HP CTSV DRC5 RHOXF1P1 RP11-366M4.2 CDH1 NCBP2AS2 GOLGA6L17P RP1-102E24.1 TTLL12 RHOXF1P3 PAK4 LRCOL1 SPINT1 RP11-229P13.27 RPL21P122 CSF2RA KRT8 YBX1P1 RP11-340E6.1 ARHGAP17 ANO9
EPB41 MRPL11 KRT18 DCP1B BCL7A GADD45G HOXA1 WFDC8 EVC KDELR1 DLL3 KCNH8 RPS26P11 EPM2A WNT6 DUXAP9 RP11-112N19.1 CD24 NMT1 ISYNA1 VGLL1 SP6 NOP14 PSMD8P1 HAND2
LHX1 CHD4 EDDM3A RP11-522B15.1 MMP23B RP11-471B18.1 SPHAR NAP1L1 AC004980.7 BCAM SCRIB AURKAIP1 MDK GABRP RP3-522P13.1 XPC RPL7AP14 FRMD3 BMF INAVA KB-1589B1.4 CLCN7 SLC25A10 CDH3 LAMA5
CTD-2124B8.2 GUCD1 SLC29A2 C4BPA KRTAP19-1 AC006994.1 SERPINA7 RBM15B FREM2 MED11 DALRD3 ZNF383 TRIM71 RP11-514P8.7 MFSD6L KANK4 RP4-583P15.15 NOP56P2 PTGES3P1 HSPG2 RBM3 RPSAP46 RP11-463O9.1 DUT CLTCL1
OSBPL5 SMDT1 RP11-813P10.2 NTRK1 POU6F2 RP11-382A20.1 RP11-183G22.1 C22orf23 RPSAP47 CPZ FRMPD3 VTCN1 KCNH2 NAA40 LMX1B GATA3 BNC1 TSPAN10 TRIAP1 SLC2A3 FOXO6 HMGA1 HES4 RP11-79E3.1 TRIP10
LYPD6B RP11-304C16.2 PCTP REM2 EEF1GP8 PKP2 FMC1-LUC7L2 CGB7 AC073264.10 CD8B2 DNAL4 RPL5P22 LGALS16 RPL6P29 AC105402.2 NPM1P25 TPSP2 TFAP2B SEPTIN9 ARMC7 PAX9 XXBAC-B562F10.11 PAK2 PTTG1IP THEM6
VPS35L NYX RPL9P25 MCMBP MND1 AFP RPL5P23 ITGB6 ADAMTSL4 RPL21P7 GMPPB HERC2P4 TBX3 ZNF839 ZSCAN16 C8orf58 HAPLN1 ST13P3 RP11-771F20.1 FANCD2OS CCT5P1 RNASEH1 LRRC37A15P RP11-254G11.1 LZTS1
RBPMS RPS26P56 GDF6 C1orf50 KCNK5 IGFBPL1 ESRP1 DGAT1 NME4 NHLH1 FABP1 MRPL34 RTL9 RPL7P50 FBXL13 SPINT2 RBBP8NL ENTREP3 SNRPB RPS15AP1 RASAL3 POLE4 SEMA3F RP11-429A20.2 HNRNPAB

Transcription factor: GATA5 (GATA binding protein 5)
